Organism: Mus musculus
Source: MSigDB 2026.2.Mm, GO cellular component

Members (7):
Rad21 Sgo1 Sgo2a Sgo2b Smc1a Smc3 Stag2

Set: GOCC_MITOTIC_COHESIN_COMPLEX
mitotic cohesin complex
Exact source: GO:0030892
